Organism: Homo sapiens
Source: Enrichr library DisGeNET
Set type: genes associated with a disease
Resource: https://www.disgenet.org

Genes (166):
ACACA, AKT1, ANGPTL4, ANPEP, APP, AQP7, ATM, BMAL1, BMS1, BRAF, BSG, CAT, CAV1, CAV2, CCDC6, CCL15, CCND2, CD68, CDKN2A, CDKN2B, CEACAM5, CHEK2, CLDN1, CLDN7, COL18A1,
CRY2, CXCL8, CYP19A1, DICER1, DIO1, DIO2, DLL1, DPP4, DUOX1, DUOX2, E2F1, EDNRA, EGF, EGFR, ENPP2, ESR2, ETS1, EZH2, F9, FBN1, FCGBP, FGF2, FHIT, FLT1, FOSB,
FOXE1, FOXO3, FZD1, GDF10, GDF15, GOT2, H2AX, HABP2, HGF, HIPK2, HMGA2, HRAS, HT, ICAM1, IDH1, IGF1R, IL1A, IL1B, IL6, INSL3, IQGAP1, IYD, KDR, KRAS, LGALS3,
MADD, MAPK3, MIB1, MINPP1, MIR10B, MIR146B, MIR183, MIR197, MIR199B, MIR221, MIR346, MIR4299, MIR885, MKI67, MMP1, MMP2, MMP7, MMP9, MRO, MRPL28, MT1G, MT1M, MTOR, NIBAN1, NME1,
NNMT, NOTCH1, NR4A1, NRAS, NUPR1, NXT1, OGG1, PA2G4, PAX8, PCSK2, PDPN, PER2, PHB1, PIK3CA, PIK3CB, PIK3CD, PIK3CG, PLG, PPARG, PPRC1, PRKAR1A, PRRT2, PSMB6, PTCH1, PTEN,
PTGS2, QPRT, RAB23, RAB40B, RARA, RASAL1, RASSF1, RASSF5, RET, RXFP1, SDHD, SERPINE1, SLC22A3, SLC2A1, SLC5A5, SMG1, SRGAP1, ST6GALNAC4, ST8SIA4, STT3A, SUB1, TAF1, TAS2R38, TERT, TG,
TGFB1, THBS1, THRB, TIE1, TP53, TPCN1, TPT1, TSHR, TXNRD2, UGT8, VDR, VEGFA, VEGFC, VIM, WRN, YY1

Gene set: Follicular thyroid carcinoma
